Disease: Gouty Arthritis
Species: Homo sapiens
Database: Rat Genome Database disease ontology annotations
Description: Arthritis, especially of the great toe, as a result of gout. Acute gouty arthritis often is precipitated by trauma, infection, surgery, etc. The initial attacks are usually monoarticular but later attacks are often polyarticular. Acute and chronic gouty arthritis are associated with accumulation of MONOSODIUM URATE in and around affected joints.
Identifier: DOID:9007590
Synonyms: Gouty Arthritides
Parent terms: is a gout
Evidence codes: EXP inferred from experiment; IEP expression pattern

Genes annotated directly (4):
- MMP9 (matrix metallopeptidase 9): severity, IEP PMID:14687896
- MMP3 (matrix metallopeptidase 3): IEP PMID:11796404
- MMP2 (matrix metallopeptidase 2): severity, IEP PMID:14687896
- POMC (proopiomelanocortin): EXP from CTD PMID:8035395
